# low-density lipoprotein particle receptor binding

Organism: Xenopus laevis
Source: Gene Ontology annotations
Aspect: molecular function
Evidence codes: IEA electronic annotation

Binding to a low-density lipoprotein receptor.

Genes annotated directly (1):
- lrpap1.L (LDL receptor related protein associated protein 1 L homeolog): enables, IEA

Identifier: GO:0050750
Synonyms: LDL receptor binding; low-density lipoprotein receptor binding
Parent terms: is a lipoprotein particle receptor binding
